GPIHBP1 (Homo sapiens): relations recorded in curated interaction databases

GPIHBP1 interacts with ADAM10 (BioGRID) [PMID 33961781]; ADAM11 (BioGRID) [PMID 33961781]; ADAM22 (BioGRID) [PMID 33961781]; ADAMTS17 (BioGRID) [PMID 33961781]; ADAMTS2 (BioGRID) [PMID 33961781]; ADAMTS7 (BioGRID) [PMID 33961781]; ADGRF1 (BioGRID) [PMID 33961781]; ADGRV1 (BioGRID) [PMID 33961781]; ARSK (BioGRID) [PMID 33961781]; ATF6 (BioGRID) [PMID 33961781]; ATF6B (BioGRID) [PMID 33961781]; BCHE (BioGRID) [PMID 33961781]; BCKDHB (BioGRID) [PMID 33961781]; BMP1 (BioGRID) [PMID 33961781]; BMP7 (BioGRID) [PMID 33961781]; BMP8A (BioGRID) [PMID 33961781]; BMP8B (BioGRID) [PMID 33961781]; BTD (BioGRID) [PMID 33961781]; CDC45 (BioGRID) [PMID 33961781]; CERCAM (BioGRID) [PMID 33961781]; CERK (BioGRID) [PMID 33961781]; CHID1 (BioGRID) [PMID 33961781]; CHPF (BioGRID) [PMID 33961781]; CHPF2 (BioGRID) [PMID 33961781]; CLSTN1 (BioGRID) [PMID 33961781].
GPIHBP1 interacts with CLSTN3 (BioGRID) [PMID 33961781]; CNTNAP3 (BioGRID) [PMID 33961781]; CNTNAP3B (BioGRID) [PMID 33961781]; COL6A2 (BioGRID) [PMID 33961781]; CPE (BioGRID) [PMID 33961781]; CRELD2 (BioGRID) [PMID 33961781]; CTHRC1 (BioGRID) [PMID 33961781]; DCBLD2 (BioGRID) [PMID 33961781]; DIPK1A (BioGRID) [PMID 33961781]; DNLZ (BioGRID) [PMID 33961781]; DUS3L (BioGRID) [PMID 33961781]; ECEL1 (BioGRID) [PMID 33961781]; EDEM2 (BioGRID) [PMID 33961781]; EDEM3 (BioGRID) [PMID 33961781]; EOGT (BioGRID) [PMID 33961781]; EXT2 (BioGRID) [PMID 33961781]; FGFR3 (BioGRID) [PMID 33961781]; FGFR4 (BioGRID) [PMID 33961781]; FKBP14 (BioGRID) [PMID 33961781]; FRAS1 (BioGRID) [PMID 33961781]; GALNS (BioGRID) [PMID 33961781]; GALNT12 (BioGRID) [PMID 33961781]; GALNT13 (BioGRID) [PMID 33961781]; GALNT14 (BioGRID) [PMID 33961781]; GALNT18 (BioGRID) [PMID 33961781].
GPIHBP1 interacts with GALNT7 (BioGRID) [PMID 33961781]; GCNT1 (BioGRID) [PMID 33961781]; GFPT2 (BioGRID) [PMID 33961781]; GLB1L (BioGRID) [PMID 33961781]; GLCE (BioGRID) [PMID 33961781]; GLRB (BioGRID) [PMID 33961781]; GNPTG (BioGRID) [PMID 33961781]; GPC3 (BioGRID) [PMID 33961781]; GTPBP2 (BioGRID) [PMID 33961781]; GUSB (BioGRID) [PMID 33961781]; HARS2 (BioGRID) [PMID 33961781]; HLA-F (BioGRID) [PMID 33961781]; HTT (IntAct) [PMID 32814053]; IDUA (BioGRID) [PMID 33961781]; IGF1R (BioGRID) [PMID 33961781]; IL17RA (BioGRID) [PMID 33961781]; IL1RN (BioGRID) [PMID 33961781]; INSR (BioGRID) [PMID 33961781]; ITGA7 (BioGRID) [PMID 33961781]; ITGA8 (BioGRID) [PMID 33961781]; KCMF1 (BioGRID) [PMID 33961781]; LAMA5 (BioGRID) [PMID 33961781]; LAMB2 (BioGRID) [PMID 33961781]; LAMC1 (BioGRID) [PMID 33961781]; LARGE1 (BioGRID) [PMID 33961781].
GPIHBP1 interacts with LARGE2 (BioGRID) [PMID 33961781]; LOXL2 (BioGRID) [PMID 33961781]; LPL (IntAct) [PMID 20124439, 30559189]; LRP5 (BioGRID) [PMID 33961781]; MAN2A1 (BioGRID) [PMID 33961781]; MAN2A2 (BioGRID) [PMID 33961781]; MANBA (BioGRID) [PMID 33961781]; MBTPS1 (BioGRID) [PMID 33961781]; MELTF (BioGRID) [PMID 33961781]; MET (BioGRID) [PMID 33961781]; MICA (BioGRID) [PMID 33961781]; MR1 (BioGRID) [PMID 33961781]; MYO19 (BioGRID) [PMID 33961781]; NDUFA12 (BioGRID) [PMID 33961781]; NLGN1 (BioGRID) [PMID 33961781]; NLGN2 (BioGRID) [PMID 33961781]; NOCT (BioGRID) [PMID 33961781]; NPTX1 (BioGRID) [PMID 33961781]; NXPE3 (BioGRID) [PMID 33961781]; NXPH4 (BioGRID) [PMID 33961781]; OLFM2 (BioGRID) [PMID 33961781]; PBXIP1 (BioGRID) [PMID 33961781]; PCSK5 (BioGRID) [PMID 33961781]; PCSK6 (BioGRID) [PMID 33961781]; PDIA5 (BioGRID) [PMID 33961781].
GPIHBP1 interacts with PLAC1 (BioGRID) [PMID 33961781]; PLXNA2 (BioGRID) [PMID 33961781]; PLXNA3 (BioGRID) [PMID 33961781]; POGLUT2 (BioGRID) [PMID 33961781]; PPY (BioGRID) [PMID 33961781]; PTPRK (BioGRID) [PMID 33961781]; PTPRU (BioGRID) [PMID 33961781]; PTRH2 (BioGRID) [PMID 33961781]; RABGGTA (BioGRID) [PMID 33961781]; RFESD (BioGRID) [PMID 33961781]; SAC3D1 (BioGRID) [PMID 33961781]; SDK2 (BioGRID) [PMID 33961781]; SEL1L3 (BioGRID) [PMID 33961781]; SELENON (BioGRID) [PMID 33961781]; SEMA3C (BioGRID) [PMID 33961781]; SLCO1A2 (BioGRID) [PMID 33961781]; ST3GAL4 (BioGRID) [PMID 33961781]; STC2 (BioGRID) [PMID 33961781]; SULF1 (BioGRID) [PMID 33961781]; SULF2 (BioGRID) [PMID 33961781]; SUSD1 (BioGRID) [PMID 33961781]; TBL3 (BioGRID) [PMID 33961781]; TCTN1 (BioGRID) [PMID 33961781]; TMEM131 (BioGRID) [PMID 33961781]; TOR3A (BioGRID) [PMID 33961781].
GPIHBP1 interacts with TTC13 (BioGRID) [PMID 33961781]; TTC17 (BioGRID) [PMID 33961781]; TUBB8 (BioGRID) [PMID 33961781]; TXNDC16 (BioGRID) [PMID 33961781]; TYROBP (BioGRID) [PMID 33961781]; UBE2L6 (BioGRID) [PMID 33961781]; UGGT2 (BioGRID) [PMID 33961781]; VWDE (BioGRID) [PMID 33961781]; WDR5B (BioGRID) [PMID 33961781]; XYLT2 (BioGRID) [PMID 33961781].
GPIHBP1 is in a complex with LPL (IntAct) [PMID 14681455, 30559189, 31072929].